# ZNF837 (zinc finger protein 837)

Organism: Homo sapiens
Source: ChEA3 tissue library, ovary
Content: genes co-expressed with the factor in samples of this tissue

Co-expressed genes (300):
PAWRP1, RP11-452D12.1, IGHV1OR21-1, OR2V2, RYKP1, OR7E10P, FAM151B, OR7E108P, PAX5, RHOXF1, CH17-212P11.8, IGHVII-26-2, RP11-178L8.4, RP11-372K20.1, AL590762.11, NTRK1, AC004870.5, ALOX15P2, STK32A, TNRC18P3, RP11-759A9.2, RP11-812E19.12, CCDC60, SIDT1, PRRT2,
AC006539.3, PTMAP1, IGKV3OR2-268, RP11-127H13.1, SDHAP3, HMGB3P30, RP11-16P20.2, HECTD3, PLEKHH3, NCF1, ARAP3, IGHV7-27, OR52M2P, TMCC1, CSNK1A1P1, RP11-220H4.2, RTL8B, AC254560.1, NOP14, CLCN4, AC118758.1, RPEP2, OR7G3, AQP10, GPRIN2,
CMB9-22P13.1, PHF23, USP17L23, PCDHA11, RP1-317E23.6, C22orf23, PCDHGC4, ROGDI, AP000705.6, KCNMB1, DUSP8P5, BBS5, AC079753.4, TBP, EEF1B2P5, ASPSCR1, TPSAB1, RP11-274M17.2, CAMK1G, ENHO, FHAD1, FAXDC2, ZNF648, B9D2, RP11-505K1.1,
ANKLE1, KDM8, ATOH8, WDR87, ZNF414, RAP1BP2, RP11-1094M14.8, ISL1, EVI5, GPAA1P2, MUC20, IGLC6, NOS2, IGKV3-7, GS1-259H13.7, EEF1B2P1, PROS2P, NENFP2, MARS1, DEF8, RP11-474N8.9, PIANP, PIK3C3, PLBD2, NCDN,
IGHV1-2, CCDC120, IGHV3-13, ACBD6, PIRT, AC006042.8, TOX4, RP11-353N4.5, ARL4AP1, DOK6, MIDN, RP11-1166P10.8, RP11-96C23.11, SHISA4, AP003068.18, RHBDL2, SMARCC2, CHAF1A, LPO, VTA1P2, SPAG16, IGLV2-28, PRELID1P4, TRAF3, OR1K1,
AGAP14P, IGHV7-34-1, COL11A2, ERG, GOLGA8M, ST13P6, IGHV1-45, PLD2, MRPS31P4, CTIF, MCOLN1, HSD3BP3, AOAH, BEST4, OR5BH1P, SLC45A1, OR9K1P, CFAP100, FBXL14, DHX58, BEND5, KLF2P4, LDHBP1, MICAL3, RP11-348A7.1,
RP11-815I22.1, CD163L1, AC121251.1, GP2, RP11-24C14.1, CDC42EP5, IL18BP, CIDEC, RPL18AP2, PCDHAC2, RPL26P9, LRP8, CRACD, ZNF334, MMP15, RP11-206L10.8, RPS27P15, ZC3H12A, CNOT11, SMIM11B, SNX18P9, MATCAP1, COX20P1, LZTS2, PSKH1,
IGKV1-16, EMC7, FCRL3, CORO1A, HNRNPA1P7, FAM220A, GLB1L3, IGLVI-70, PEX14, DDX23, SHCBP1L, AC005838.2, AC083875.2, ZMYND8, AKR7L, WNT8A, FOXD2, GCFC2, DRC12, MTND1P28, GPRC5C, ZBP1, SLC2A3P2, RP11-443F16.1, PLCXD3,
GMPPA, SCAMP5, ACAA1, IGLC5, PRKCE, ANKDD1B, ANKRD17, ADCY4, RP11-382B18.3, NAA60, CFAP410, EPN1, ZBTB17, MX1, CTD-2192J16.15, ANOS1, HRK, DHX38, EFNB1, CWC15, RP11-1007J8.1, ZNF335, LETM1P2, TRIM25, EIF3LP1,
MTND1P2, PCDHGA2, MARK2, FDFT1, IGKV2D-30, SLC30A3, RPS10-NUDT3, IGHV2-70, FOXO6, TYW2, EML3, DPH2, ZBED5, FGF9, RTEL1, RP11-361M4.1, BNIPL, HNRNPA1P1, RAB1C, FZR1, UNKL, ZNF775, MST1R, AC254995.1, RP11-126O22.11,
NDUFA3P2, ZBTB7B, LRRC10B, TRIM41, SSU72, PATL2, ZNF552, PDP2, BLOC1S4, GABRA4, MYO1G, EIF2S2P5, WTIP, QTRT1, TP53I11, EMILIN2, SPATA20, ACAP3, GAPDHP39, RLIMP2, ISM1, AVPR1A, RP11-157G21.2, PFAS, HDHD5,
ZNF321P, RP1-130L23.1, CENPUP2, LMNTD1, CLDN5, NR2F1, EEF1GP3, CIDECP1, POLR1B, ISG20L2, YPEL5P1, SMUG1, TMPRSS13, CHID1, AGAP7P, KRT8P45, AC233755.1, TMEM39B, AC007386.3, SOX13, OR2F2, CHCHD2P9, PDE4C, C1QTNF1, ANP32CP
